GO term: oxygen sensor activity
Species: Bos taurus
Database: Gene Ontology annotations
Description: Binding to and responding, e.g. by conformational change, to changes in the cellular level of oxygen (O2).
Identifier: GO:0019826
Parent terms: is a molecular sensor activity
Aspect: molecular function
Evidence codes: IEA electronic annotation; ISS sequence or structural similarity

Genes annotated directly (2):
- NDUFS2 (NADH:ubiquinone oxidoreductase core subunit S2): enables, ISS
- PARK7 (Parkinsonism associated deglycase): enables, IEA
